GO term: regulation of G0 to G1 transition
Species: Mus musculus
Database: Gene Ontology annotations
Description: A cell cycle process that modulates the rate or extent of the transition from the G0 quiescent state to the G1 phase.
Identifier: GO:0070316
Parent terms: is a regulation of cell cycle process
Regulates: regulates G0 to G1 transition
Child terms with annotated genes: negative regulation of G0 to G1 transition (4); positive regulation of G0 to G1 transition (8)
Aspect: biological process
Evidence codes: IEA electronic annotation; NAS non-traceable author statement

Genes annotated directly (24):
- Bcl7b (B cell CLL/lymphoma 7B): involved in, NAS PMID:11790558
- Bcl7c (B cell CLL/lymphoma 7C): involved in, NAS PMID:11790558
- Smarcb1 (SWI/SNF related BAF chromatin remodeling complex subunit B1): involved in, NAS PMID:11790558
- Bcl7a (B cell CLL/lymphoma 7A): involved in, NAS PMID:11790558
- Arid2 (AT-rich interaction domain 2): involved in, NAS PMID:11790558
- Smarce1 (SWI/SNF related BAF chromatin remodeling complex subunit E1): involved in, NAS PMID:11790558
- Actb (actin, beta): involved in, NAS PMID:11790558
- Phf10 (PHD finger protein 10): involved in, NAS PMID:11790558
- Smarcd2 (SWI/SNF related BAF chromatin remodeling complex subunit D2): involved in, NAS PMID:11790558
- Smarcd3 (SWI/SNF related BAF chromatin remodeling complex subunit D3): involved in, NAS PMID:11790558
- Dpf3 (double PHD fingers 3): involved in, NAS PMID:11790558
- Arid1a (AT-rich interaction domain 1A): involved in, NAS PMID:11790558
- Smarcc2 (SWI/SNF related BAF chromatin remodeling complex subunit C2): involved in, NAS PMID:11790558
- Brd7 (bromodomain containing 7): involved in, NAS PMID:11790558
- Actl6b (actin-like 6B): involved in, NAS PMID:11790558
- Cdkn2b (cyclin dependent kinase inhibitor 2B): involved in, IEA
- Dpf1 (double PHD fingers 1): involved in, NAS PMID:11790558
- Smarca2 (SWI/SNF related BAF chromatin remodeling complex subunit ATPase 2): involved in, NAS PMID:11790558
- Smarca4 (SWI/SNF related, matrix associated, actin dependent regulator of chromatin, subfamily a, member 4): involved in, NAS PMID:11790558
- Smarcd1 (SWI/SNF related BAF chromatin remodeling complex subunit D1): involved in, NAS PMID:11790558
- Actl6a (actin-like 6A): involved in, NAS PMID:11790558
- Smarcc1 (SWI/SNF related BAF chromatin remodeling complex subunit C1): involved in, NAS PMID:11790558
- Pbrm1 (polybromo 1): involved in, NAS PMID:11790558
- Dpf2 (double PHD fingers 2): involved in, NAS PMID:11790558

Complexes and other annotated entities (31):
- Neuron-specific SWI/SNF ATP-dependent chromatin remodeling complex, ARID1A-SMARCA2 variant: involved in, NAS PMID:11790558
- SWI/SNF ATP-dependent chromatin remodeling complex, ACTL6A-ARID1B-SMARCA4 variant: involved in, NAS PMID:11790558
- Neural progenitor-specific SWI/SNF ATP-dependent chromatin remodeling complex, ARID1A-SMARCA4 variant: involved in, NAS PMID:11790558
- SWI/SNF ATP-dependent chromatin remodeling complex, ACTL6A-ARID1B-SMARCA2 variant: involved in, NAS PMID:11790558
- SWI/SNF ATP-dependent chromatin remodeling complex, ACTL6A-ARID1A-SMARCA4 variant: involved in, NAS PMID:11790558
- Muscle cell-specific SWI/SNF ATP-dependent chromatin remodeling complex, ACTL6A-ARID1B-SMARCA4 variant: involved in, NAS PMID:11790558
- Brain-specific SWI/SNF ATP-dependent chromatin remodeling complex, ARID1A-SMARCA2 variant: involved in, NAS PMID:11790558
- Neuron-specific SWI/SNF ATP-dependent chromatin remodeling complex, ARID1B-SMARCA2 variant: involved in, NAS PMID:11790558
- SWI/SNF ATP-dependent chromatin remodeling complex, ACTL6B-ARID1B-SMARCA2 variant: involved in, NAS PMID:11790558
- Muscle cell-specific SWI/SNF ATP-dependent chromatin remodeling complex, ACTL6A-ARID1B-SMARCA2 variant: involved in, NAS PMID:11790558
- Brain-specific SWI/SNF ATP-dependent chromatin remodeling complex, ARID1A-SMARCA4 variant: involved in, NAS PMID:11790558
- Polybromo-associated SWI/SNF ATP-dependent chromatin remodeling complex, ACTL6B variant: involved in, NAS PMID:11790558
- Embryonic stem cell-specific SWI/SNF ATP-dependent chromatin remodeling complex: involved in, NAS PMID:11790558
- Neural progenitor-specific SWI/SNF ATP-dependent chromatin remodeling complex, ARID1A-SMARCA2 variant: involved in, NAS PMID:11790558
- Neuron-specific SWI/SNF ATP-dependent chromatin remodeling complex, ARID1A-SMARCA4 variant: involved in, NAS PMID:11790558
- Brain-specific SWI/SNF ATP-dependent chromatin remodeling complex, ARID1B-SMARCA2 variant: involved in, NAS PMID:11790558
- Polybromo-associated SWI/SNF ATP-dependent chromatin remodeling complex, ACTL6A variant: involved in, NAS PMID:11790558
- Muscle cell-specific SWI/SNF ATP-dependent chromatin remodeling complex, ACTL6A-ARID1A-SMARCA4 variant: involved in, NAS PMID:11790558
- Neural progenitor-specific SWI/SNF ATP-dependent chromatin remodeling complex, ARID1B-SMARCA2 variant: involved in, NAS PMID:11790558
- SWI/SNF ATP-dependent chromatin remodeling complex, ACTL6B-ARID1A-SMARCA4 variant: involved in, NAS PMID:11790558
- SWI/SNF ATP-dependent chromatin remodeling complex, ACTL6B-ARID1B-SMARCA4 variant: involved in, NAS PMID:11790558
- Muscle cell-specific SWI/SNF ATP-dependent chromatin remodeling complex, ACTL6B-ARID1A-SMARCA4 variant: involved in, NAS PMID:11790558
- Brain-specific SWI/SNF ATP-dependent chromatin remodeling complex, ARID1B-SMARCA4 variant: involved in, NAS PMID:11790558
- Neural progenitor-specific SWI/SNF ATP-dependent chromatin remodeling complex, ARID1B-SMARCA4 variant: involved in, NAS PMID:11790558
- SWI/SNF ATP-dependent chromatin remodeling complex, ACTL6A-ARID1A-SMARCA2 variant: involved in, NAS PMID:11790558
- Neuron-specific SWI/SNF ATP-dependent chromatin remodeling complex, ARID1B-SMARCA4 variant: involved in, NAS PMID:11790558
- Muscle cell-specific SWI/SNF ATP-dependent chromatin remodeling complex, ACTL6B-ARID1B-SMARCA2 variant: involved in, NAS PMID:11790558
- SWI/SNF ATP-dependent chromatin remodeling complex, ACTL6B-ARID1A-SMARCA2 variant: involved in, NAS PMID:11790558
- Muscle cell-specific SWI/SNF ATP-dependent chromatin remodeling complex, ACTL6A-ARID1A-SMARCA2 variant: involved in, NAS PMID:11790558
- Muscle cell-specific SWI/SNF ATP-dependent chromatin remodeling complex, ACTL6B-ARID1B-SMARCA4 variant: involved in, NAS PMID:11790558
- Muscle cell-specific SWI/SNF ATP-dependent chromatin remodeling complex, ACTL6B-ARID1A-SMARCA2 variant: involved in, NAS PMID:11790558

Further genes annotated to more specific terms (12):
Orc1, Sox15, Ppp2r5b, Dab2ip, Kcnn4, Ccn2, Med1, Rrm2b, Foxo4, Znhit1, Rhno1, Rrm1
